AUCACUA
Gallus gallus, miEAA, miRBase Seed family mature

microRNAs (2):
gga-miR-34b-3p, gga-miR-34c-3p
